GO term: germinal vesicle
Species: Bos taurus
Database: Gene Ontology annotations
Description: The enlarged, fluid filled nucleus of a primary oocyte, the development of which is suspended in prophase I of the first meiotic division between embryohood and sexual maturity.
Identifier: GO:0042585
Synonyms: primary oocyte nucleus
Parent terms: is a female germ cell nucleus
Aspect: cellular component
Evidence codes: IBA biological aspect of ancestor; IDA direct assay; IEA electronic annotation

Genes annotated directly (6):
- STPG4 (sperm-tail PG-rich repeat containing 4): is active in, IBA | located in, IEA
- MARCKS (myristoylated alanine rich protein kinase C substrate): located in, IEA
- WAPL (WAPL cohesin release factor): located in, IEA
- PGRMC1 (progesterone receptor membrane component 1): located in, IDA PMID:20739377
- NLRP5 (NLR family pyrin domain containing 5): located in, IDA PMID:16753072
- AURKB (aurora kinase B): located in, IDA PMID:20739377

Shown not to apply (1):
- AURKB : located in, IDA PMID:17687118
